# ChIP_RNF2_22325148

Organism: Homo sapiens
Source: Harmonizome dataset ESCAPE Omics Signatures of Genes and Proteins for Stem Cells
Set type: PubMedID
Association: gene-PubMedID associations by PubMedID of publication reporting gene signature
Measurement: association by data aggregation

Genes (1861):
FRAT1, LRRTM1, CD151, SEMA6B, GSE1, IRX5, UBE2M, SHANK3, MPPED1, DOC2A, SPEG, FBN2, SHISA2, SSTR1, TMTC1, DAB1, CD83, SVEP1, VSX1, SLC18A3, ATG9B, KCNK3, LRATD1, PRTG, KIRREL3,
CHST3, DISC1, CRMP1, SYNM, CTNND2, HOXC9, PLK5, RTN4RL1, CCBE1, PDE4A, KIF13B, TLX2, AXIN2, NEURL1B, HOXA11, KCNK9, FBXO2, ZBTB7C, MRPL17, CDH6, ACP1, ZFHX4, DCP1B, EPHA8, SKOR2,
LYL1, HOXC11, WNT1, DSCAML1, PGCKA1, RAI1, TOX, KCNF1, JPH2, CIBAR2, ASIC2, UNC5D, TCHHL1, CBLN2, TPP1, ZNF521, GRIP1, CHST7, P2RY1, ARHGAP20, GPR6, CACNA1H, FGF18, USH1G, NCAN,
ZNF503, OLIG3, GPR25, CACNA2D2, DUSP15, NPR3, C1QTNF4, L3MBTL2, DPYSL5, ADCY6, SYPL2, RABAC1, TBR1, EPHB1, ARHGAP31, RNF207, ARG2, MZB1, ADAM12, WSCD1, ENPP1, UNC5A, GADD45G, SMAD2, LRP8,
NXPH1, ST8SIA2, KCNJ11, DLGAP4, EFHD1, LDLRAD4, FOXF1, LRP2, VASH1, SH3RF3, ADAMTS15, LOX, FOXF2, ARL4C, SPHK1, ARL14EPL, PGR, DLL1, PCDHGB5, DRD5, LIN7A, SLIT2, SEZ6L, GPR153, DOCK10,
DSCAM, CDKN2A, RNF150, TAFA2, CXCL14, OLIG2, HOXD10, BMI1, VWA2, NSG1, CNIH3, PDE6B, C2CD4D, SLC60A1, UBASH3B, HS6ST2, GAL3ST1, SSBP2, CDK5R2, SP8, PCDHGB6, SAMD5, KCNN2, SLC8A3, DUSP8,
RYBP, HMGA2, CBX8, SLC24A4, UVSSA, PAX2, ADAMTS19, PTCH1, GRHL2, SOX8, OSMR, PRSS16, SLC16A11, HAND1, ST6GALNAC5, NDN, L3MBTL3, NFE2L3, IGFBP3, SLC32A1, NCAM1, NECAB2, KCNAB3, ENGASE, COL26A1,
TBX20, IGF2, FLT1, ATOH1, GDPD5, PITX2, UCN, FOXD2, GPD1L, EN2, POU6F1, KCNS3, WT1, HTR1A, PODXL, COL8A2, KNCN, SOX13, SLC43A1, PLLP, CCDC177, MACIR, RELN, SUPT3H, COLGALT2,
NEUROG2, CTDSPL, GHSR, RHOQ, TULP1, GRIK1, MAN1A1, EPHA7, DES, CLDN18, KAZALD1, TMEM33, CDKN1C, CHD2, SHTN1, PAX9, TMEM158, TAC1, EMX1, PRRX1, OLFM2, RBM17, NCS1, ABHD15, PAX1,
NPAS1, DUSP4, MARK4, GPR171, VGLL2, EMILIN3, HS3ST5, GALR2, GPR176, MAPRE2, CBR3, OSR1, GATA2, FBXO41, SLIT3, ZNF322, LONRF2, CTDP1, RET, CACNA1D, SLIT1, AVPR1A, FGF9, IFT80, HHIPL1,
SOX1, RASEF, YTHDF1, ADAMTS20, ATXN1, OPRD1, CHRM4, ZEB2, NIN, HOXB2, HDAC7, ID2, GPR50, EIF4E3, TIAM2, KCNC4, NAV2, SLC22A7, PAX3, MFSD2A, PTPRU, NOL4, FAM110D, THEM6, SLC39A8,
HOXC4, NMNAT2, CGAS, TENT5C, MMP15, ADAMTS1, SIX6, MECOM, FIBCD1, COL27A1, HAND2, PTGER3, NGEF, DMRT2, FUT4, LBH, PKNOX2, ST8SIA5, DLX3, AMN, EGR2, PPP1R1B, VSTM2B, SPATS2L, SYT6,
HSPA2, GATA6, KCNG3, SP5, NPAS2, DACH1, INSYN1, INSL3, IRF4, P3H4, PRRT1, PLVAP, GRM6, VIPR1, F12, JPH4, SLC6A2, KLF14, TMEM63A, CDH11, JPH1, LONRF3, TDRD6, KLHL40, MIXL1,
HES2, CCND2, SLC9A2, ALDH1A3, LAD1, ZIC4, CNR1, CACNB4, IGF2-AS, ANKRD34A, BIN1, BSX, DDAH1, REPIN1, TESC, CLDN10, KCNK1, CDC42EP1, IL15RA, CCNO, ZNF516, KCNQ1, ESAM, HOXB13, NPTX1,
RPRML, KCTD8, SIDT1, MKX, DUOXA2, PHOX2A, SLC22A23, ISL1, SREK1, IRS1, KLHL30, FGF8, AEBP1, ADCY8, TPRG1L, GATA3, HOXB9, P4HA1, NOG, EPHA6, SOX17, ELFN1, OVOL2, SNHG6, EGLN3,
CYP26C1, GJC2, PENK, PTHLH, NTF3, ABTB2, SEMA4C, PAX5, GDF11, TLK2, VAX1, DRGX, RIMS1, RTN4R, HEY2, BACH2, EPOR, EYA2, GLIS3, GUCY2EP, RASSF5, PLEKHG3, PLEKHH3, CDH4, TMEFF2,
COL12A1, RAB15, HMX3, ARHGEF4, HOXA4, SNCA, HTR5BP, ADAMTS2, RUNX1T1, CNPPD1, BDNF, BMP4, TMEM170A, RAPGEF5, OSBP2, SAMD4A, EPHA5, ADM, DOC2B, ITPKA, NELL1, BMP8B, NOD1, WRN, MAP3K5,
RBPJL, PROM1, SHMT2, FGF5, GALNT17, GRB10, RASSF10, TPBG, PWWP2B, RASL10B, SEMA7A, CHRM3, MINAR1, GPR45, ZNRF4, NPTX2, GFRA2, HOXA3, IRF2, WHRN, FOXE1, AHSA1, FLNC, IER5, MAFB,
CHST2, CXCR4, ROPN1, WNT2B, OSR2, PAPSS1, ASPDH, DMRT1, CPEB1, DNM3, FOXE3, PRDM6, LMX1A, GRM4, SORBS3, PURA, TMEM151B, DLX5, FOXD3, EOMES, GAL3ST3, RASD2, LXN, NKX2-6, BARX2,
PDE5A, FZD4, TBC1D4, ZBTB7B, FAM131B, ALKBH3, RASGRF1, GFRA4, SKOR1, BNIP3, SLC45A3, GPR27, PLEC, ESRRB, CARD10, PCDH10, SDK2, DSP, RHBG, PRKCE, PCDHGA12, FRAS1, PTH2, CCDC178, MRPL39,
HELT, PCDHGB7, DLGAP2, CITED1, RIPPLY2, CASZ1, DOCK8, NRCAM, ADCY1, TBX4, NXPH4, UNCX, NKX1-2, CUX1, TBXT, BICC1, WNT5B, CDX2, CCDC174, SCARF2, RGS20, GJD3, WARS1, MAEL, PCDHGB4,
TRIL, OAZ1, GAD1, CXCR3, ADCY5, PXDC1, GSC2, NPPC, SMARCA2, DMRT3, TMEM132C, APAF1, DPF3, KCND3, CADM4, GALNT3, VSIG8, TNFAIP2, WIZ, LGR5, ZHX2, GAS1, BMP1, SFRP5, CDH22,
NKX2-3, NRP1, CACHD1, FGF3, FAM184A, PRR5L, COL5A1, CDK1, PLXNC1, SLC24A3, GALNT14, FARP1, SKIDA1, NKX2-1, DLX4, PTPRM, SLCO5A1, HOXA2, FOXL2, CACNA1G, CSMD3, FAT4, BCOR, FAM163A, KDR,
NTRK1, EFNB2, GALR1, KCNH3, CAMKK1, PAPPA, FAM78B, HTR1B, KCNJ3, GP1BB, THPO, NRP2, PBX3, GMPPA, LRRC75B, LATS2, SLC17A6, CYP46A1, MAN1C1, BNC1, AASS, NAB2, CABP1, RAI2, HS6ST3,
RSPO3, CRTC1, BCR, NDNF, PLCL1, PRSS12, RFTN1, FMNL1, TRIM9, UNC5C, SHC4, TLL2, NETO1, PPP1R16B, CDK3, HOXC6, SLC26A4, EGFR, ZNF711, VOPP1, PPP1R15B, BRSK2, FGF12, CPEB3, FHOD3,
PHLDB1, AQP5, LBX2, LRRC4, HMX1, GSC, CACNA2D1, KIF26B, AR, NKX6-2, DDR1, SOX21, MYRIP, RUNX3, CPEB2, TFAP2B, C11orf87, RYR2, EPB41L3, SLCO2A1, SPSB4, HOXC10, ABHD8, AJAP1, NTNG1,
ATF3, ZNF775, RAB3A, PDGFRA, HIVEP2, SGPP2, LRFN5, SLITRK5, DEDD2, ZNF697, APBA1, PARP12, BAHCC1, RAP1GAP2, BMP6, CBLN4, AGAP2, ENTREP2, EVX1, EYA4, EFL1, ASPNAT, TOX3, CD14, LRRC4B,
ST8SIA3, MSX2, CPNE7, FAT3, LRIG1, HOXD13, GABRA2, ALK, OBSL1, FOXP2, VSTM2L, RREB1, SOD3, CALN1, IRGC, HCN4, CYGB, MAB21L1, TBX2, HOXC5, RTKN, SPON1, KLRG2, IBTK, AFF3,
EDN2, HOXA9, ANK1, PLXNA4, CELSR2, CDKN2C, CADM2, CPM, NPAS3, PRRT4, TENM1, NPTXR, GLUL, IRF5, LRRN4, CDH13, HRH3, NHLH2, HOXB3, KLF13, PSMD1, STOX2, MIAT, TNXB, FGF16,
MAPK11, SLC35E4, MYPOP, DIO3OS, INSM1, NUP58, DLK1, MEOX2, HSF4, RNF220, MCUB, CREB3L1, EMX2, RASGEF1C, NKX6-1, LRRC26, OTUB1, TMEM132E, EPB41L4B, GRM8, SMC3, PRPH, KISS1R, ZNF385B, KCND2,
WNT9A, DRAXIN, ADCY3, ICAM5, PAX8, KBTBD13, GABBR2, ECPAS, ADRA1A, FOXD4, OPCML, OSTM1, AMIGO1, DACT1, CADPS2, HOXA7, NRG3, AASDH, GSX2, ASIC1, CIMAP1B, HSD17B12, UNC5B, RAPGEF3, KL,
CHD5, THBD, CACNA1E, NPY, SFXN3, DENND5B, PRKG1, SLC35F6, CXXC5, CILP2, RTN4RL2, NFIX, MYC, ZKSCAN2, TFAP2D, EN1, ADRB1, PRR18, HAPLN4, RALYL, DGUOK, GPRC5B, ASCL2, LHX6, KCNA3,
COL13A1, NPR2, KCNQ5, PARP8, SOX6, FOXB2, ST3GAL1, VSX2, SEL1L3, FZD8, EPHA4, C2CD4C, MRPS33, PRIMA1, SLC7A10, NTM, COCH, PTPN3, LY6H, HTR7, KCNK2, IKZF3, SALL3, PDE3A, ANKRD9,
DOCK3, SLC16A8, EFNA3, WNT9B, PCDH1, TYMS, SHE, NES, WNT8B, GJA3, NR4A2, FNDC5, DDN, SGCB, CLDN5, GNAL, GRID1, CH25H, CXXC4, KCNQ4, SF3B5, SMUG1, CAMK2N2, A1BG, POU3F3,
TSPOAP1, SLC22A12, GABRA4, SRMS, WNT5A, SFMBT2, C9orf50, IRX6, FAM78A, LLGL2, ADSS1, SLC4A4, TRHDE, EPHB2, ZC3HAV1, BMP2, FSTL4, FGF19, PRKCH, SOX9, HOXB6, NBL1, MAB21L2, SCUBE3, MDGA1,
TBCA, SPTBN2, VGLL4, MFSD6, LINGO1, ATOH8, PPP1R13B, ASIC4, CRLF1, JAG1, FST, SYNE2, EPAS1, SLC16A2, OLIG1, CHRDL2, TNFRSF25, B4GALNT1, VCAN, NEUROG3, VASH2, SLCO2B1, RAB20, HSF5, CA7,
ISM1, LANCL3, DHX15, PRR7, HOMER2, ATAD2B, CIMAP1C, NTNG2, SOWAHA, PPP2R2C, KCNMA1, DTX1, MCIDAS, HOXA1, GCGR, SEMA5B, NALF1, PAQR4, CAMK1D, INSM2, SLC35D3, WNT11, ZDHHC2, HLA-DQB1, GPRIN1,
ABTB3, FAM181B, TSGA10, OXTR, TRAPPC6A, PLRG1, MN1, ZNF316, PPM1L, ONECUT1, RBM28, ZIC1, KIR3DL2, FOXB1, MAGI2, HAPLN2, PLXND1, NEFL, MAFA, COL19A1, PROX1, LIMCH1, FOXQ1, CACNG4, BHLHE41,
RBP4, TBX1, SLC6A11, ACE, KLHL31, HUNK, KCNB1, HTRA4, CPPED1, MEIOC, CRABP1, DTX4, DEAF1, IRX2, SMAD5, CEP135, MKLN1, CLIC6, FRZB, HOXC8, TMEM121, GPR132, IRX4, NEBL, SNX33,
ONECUT3, PTPRJ, LYPD1, CDH2, WNT2, DLGAP1, WNK2, ITPRIPL2, KCNRG, KCTD12, SLC6A20, STRBP, CBLN1, PEG10, PHOX2B, NYX, NLGN1, PANX2, NR3C2, DUSP7, CAMK2D, SEMA6A, BMPER, LINGO3, SLC6A5,
CORO6, KIZ, ADAMTS8, GRIN2A, APP, CYP26B1, GRIN2C, CACNB2, SOWAHD, MYORG, ADCY9, BMP7, CDX4, LTBP2, ZNF423, OCLN, MLLT3, PLCL2, SP9, KCNQ2, GPR150, C1orf94, CRYBG1, COBLL1, ZNF436,
GDF7, ANKRD34B, GXYLT2, VLDLR, NTN4, TGFB2, SOBP, CSF1, LHX2, SOST, HLA-A, JAK1, SLC30A2, POU3F4, NLRP6, CRISP1, LRAT, SOWAHB, DLX2, NELL2, NFIL3, MATCAP1, CELF4, LTB4R2, ADAM15,
NRARP, MAP3K21, ZNF579, ZNF212, IGDCC4, LHX3, OTOP1, SNAP91, ANKRD63, TWIST2, ESRP1, NDRG4, TMEM163, FGFR3, PTH1R, FAM20C, REM1, COMMD3, CYP1B1, HOXB8, DLX6, FOXD1, KCNJ9, GDI2, TMEM174,
PTX3, LEMD1, TAL1, PPARA, PLD1, NAV1, GPR161, CALCOCO1, GALNT6, GP5, HOXB1, EBF1, COMP, FFAR4, ALDH1A2, CEBPB, KCNK4, ADARB1, SLC35F1, SMOC2, METRNL, CXCL11, TBC1D24, PROK2, DMRTA2,
KCNJ4, APBA2, EPHB3, NKX3-2, ZNF804A, PDZRN3, DLK2, MYH7B, COL2A1, PAX7, ADAMTS17, C19orf25, PTBP3, ERBB4, GNAI1, NFATC1, ADCYAP1, FOXP4, ADGRA2, ELFN2, TCF21, MLXIPL, BOLL, EGR3, KLHDC8A,
MDFI, STX6, BMP3, HOXD1, DMWD, TBX15, BHLHE22, CSMD1, FOXI3, JDP2, UTS2R, FGFR2, PHLDA2, PDE8A, PAX6, MEIS2, GALNT16, CTIF, HOXC12, SLCO3A1, IRS2, SLC2A13, ERH, SLC13A5, TRIM62,
KCNC2, KCNK13, GRM7, FGF2, DIO3, B3GALT6, DGAT2, GATA4, MCTP1, PIGZ, LIAT1, TM6SF1, ST8SIA6, RUSC1, VAV3, OXT, COL4A2, ZIC5, NKX2-5, CHST11, MDGA2, CTTNBP2, GDF10, RHPN1, ZNF800,
GPR12, PEX2, MTRES1, MGLL, HOXD8, NRXN2, TBX5, CPNE5, LMTK1, SOX7, TMEM229A, B3GNT6, SDC3, HS3ST3A1, NR5A1, ST6GAL2, NRXN1, MYO5B, WNT10A, AVPI1, P3H2, MEGF11, TPD52L1, COL15A1, RNF39,
AK5, SLC38A10, GFRA1, BCL11B, HTR6, CHST8, RIN3, FOSL2, GDNF, SIAH2, OTX2, PTPRD, LTK, PDGFA, ITPRIP, FZD2, LMO2, EFNA5, PANX1, TP73, HOPX, UBOX5, ADGRB1, TPM1, CHRND,
SHISA6, ESRRG, GBX2, POU4F1, C1QL3, KCNA6, NPNT, KIF1A, GNG7, TOX2, MFHAS1, AKT1, ADORA1, TACSTD2, LIPG, LGI3, PTPRT, ACR, FOXA2, PHF24, PMP22, NBEA, GSG1L, KCTD1, GALNT12,
JPH3, IRX1, PRLHR, NOTUM, RASGRF2, GJB2, TLX3, PAPSS2, ARX, CYP27B1, FRRS1L, MCAM, SCN4B, PCDH8, GSX1, TAFA5, HOXA5, PRDM13, RXFP3, HOXA10, POLR2F, IRS4, GPR37, NTSR1, AACS,
POPDC3, HOXB7, PARD6B, CLDN23, SEMA3F, OPLAH, METRN, GATA5, SORCS3, GAB1, IHH, IRX3, MATN4, FOXG1, TGFBR3, PSD2, TMEM59L, LRRC10B, PIP4K2A, SGK3, PYGO1, GNAT1, TLX1, RAX, SLC24A2,
HR, MSX1, SFRP2, POLG, MAF, AMER2, HTRA1, WNT4, KLHL14, CXCL12, ALX4, RHOBTB1, GAD2, ISG15, JAZF1, TBX18, TLL1, UST, SMARCD3, TBC1D1, TEX46, KCNK10, PPARG, PCDH17, CABP7,
HECW2, NKD1, DIPK1C, TLNRD1, NR2F2, HES5, TRABD, WNT10B, C3orf70, SHC3, SIGLEC15, RNF182, TSHZ1, LRG1, SIX1, GUCY1B2, DUSP26, FZD1, ZBTB43, ATP8B1, MYOD1, FBN1, PDE3B, NTRK3, SGPP1,
MAPT, ACAN, SIX2, HOXD3, PDE1B, ARPP21, ISLR2, PDE8B, NFIB, GRIN2B, ASTN2, PCDHGA10, VRTN, DHH, FAM43B, TTC9B, FAM89A, ADAM33, OTX1, EGR4, SEZ6, METTL3, BHLHA9, SYT3, HOXD11,
RGS7BP, CBFA2T3, PCDH19, FOXC1, APEH, SCUBE1, RASIP1, PLPPR5, CRTAC1, LBX1, CASKIN1, GNG4, PCDHA5, CCDC9B, CLMP, SLC1A2, MNX1, PTF1A, CLSTN1, HS3ST3B1, ID3, GPAT3, CORO2A, FLI1, IGSF21,
SERTAD4, AVP, IGDCC3, NEFH, SHH, SATB1, BEAN1, PKDCC, FEV, ADAMTS7, RGS9BP, MGA, PCDHAC2, NEUROD2, GBX1, PLAGL1, KCNN1, SGCD, ADGRB2, PDX1, SOX30, SNTB1, FZD9, LRRC7, POU4F2,
STC2, CDH8, CYP26A1, GPC6, PHOSPHO1, CHD3, NFIA, NTN1, SCN5A, LHX5, ALCAM, PPM1H, NEUROG1, ADRA2C, ZSWIM6, ALX3, BCAT1, PSD, CHRNA10, PDE9A, RASSF1, SAMHD1, SLC8A1, RPS6KA4, PCGF5,
BCL2L11, WNT6, CDX1, LORICRIN, C1QL1, VWA5B2, ESRP2, HCRTR1, NANOS2, RHCG, PCDH7, CD24, NEURL3, DNAJA4, MAP6, SLC5A5, PTCHD1, AQP2, ACTA1, TBX3, ZFP64, CRHR1, SSTR2, TWIST1, SFRP1,
BUB3, ALX1, CACNB3, RGMA, ADAMTS5, PNMA8B, PKP1, SMAD6, NHLRC4, CRIM1, RAB6B, NOL4L, SOX3, DKK2, SLC6A17, ECEL1, NLGN2, ZNF536, EBF4, NKX6-3, MAPK15, SYT2, DMBX1, N4BP2L1, NR2F1,
SYNDIG1, GRIN3A, CAVIN3, ADAM11, CAMK2B, GABRA5, NAGS, KCNA2, FXYD7, HDGFL3, PPP1R9B, CEBPA, PRDM1, GPR135, WNT7A, PHF19, HIC1, GDF6, MEF2C, NR2E1, FCRLB, EPHA10, CNTN1, CELSR3, ANKRD33B,
URAD, PIANP, ASCL1, MESP1, PCDHA10, C1QL2, CAMK2N1, SMAD9, DNAJC22, ADRB3, KCNS1, CACNA1B, PRKG2, HSPB1, RGMB, VWC2, RFX4, RAC3, HMX2, EPM2AIP1, TIFA, FLRT2, HOXD4, LRRN2, KCNA1,
CDK6, TENM4, TSHZ3, SP7, FOXL1, RHBDL3, TGFB1, PITX3, KCNJ8, TRIM47, ARHGAP6, F9, PPA1, CORIN, EBF3, CACNA1I, PDGFB, CPNE2, BTBD17, RUNX1, RSPO2, TBKBP1, JAG2, ADRA2B, KIF26A,
NEFM, PCED1B, ZFPM2, SP6, ATP2A3, WNT7B, ZMIZ1, ELOVL4, IFFO2, FAM53B, LEF1, ATP10A, PRDM12, LRRFIP1, CDC50B, OVOL1, KCNK12, SLC41A2, HOXA6, FBXO32, YAF2, IGFBP5, PCDHGA11, FREM2, RB1CC1,
DBNDD2, CABLES1, PSMD14, FJX1, SEMA6C, PFDN4, C1QL4, ZFTA, ADRA1D, SIM2, ADGRL3, TMEM151A, CELSR1, ZDHHC14, CYS1, BARHL1, FXYD4, GNS, HOXB4, GRID2, SPOCK2, CPVL, PRR16, TMEM121B, ITPR2,
HNF1B, TMEM53, RFK, IBA57, SH3GL3, HES7, NR4A3, SOX18, SLC66A2, PODN, MAML3, TMEM178A, PTPN5, ARHGEF7, ABCG4, LHX9, POU4F3, GNAS, FOXC2, CLCF1, NKX2-8, GPX8, CHRM2, CITED4, GTPBP3,
BARHL2, FGF11, THRB, FOXO6, INTS15, CDH23, GAB2, SHROOM1, CNKSR2, KCNC1, TNFSF11, PAQR9, ISL2, TMEM198, CHST15, PRDM14, FLJ22184, ZNF319, LHX1, ACHE, CD248, POU3F1, NALF2, SH2B2, DISP2,
SHOX2, SEMA5A, ADRA2A, ESPN, COL14A1, MAMLD1, SOX4, XKR4, MYB, PDLIM2, MSC, LMX1B, PTGER4, HS3ST2, DAB2IP, NTRK2, ZBTB16, MTCL3, WNT3, DHX57, ARHGAP9, RGL3, KREMEN2, HOXC13, TFAP2E,
PDE10A, MMP9, AJM1, WNT3A, ZWINT, CRYBA2, MED10, NXPH3, RASSF2, ADAMTSL5, RSPO1, SMPD3, S1PR5, NPR1, RPP40, SSTR4, IGFBPL1, PRDM16, KCNJ12, STXBP6, PITPNM3, LHFPL3, EBF2, LFNG, RIPOR2,
TLCD4, BCAN, ROBO4, SLC52A3, ID4, IKZF1, GFI1, DBX1, NRBP2, INA, SLC22A3, WNT16, FHDC1, FRMPD3, SLC30A3, TIGD5, NRN1, IQSEC3, PAK6, CCR10, PRR15, CBX4, CNNM1, KCTD15, TNRC18,
FBXO16, ATP6V1C2, RGS10, CNNM2, BAHD1, LOXL1, OSBPL6, GNA14, FLT3, ZIC2, LHX4, IQGAP2, LYPD6B, HSD17B1, LMO1, ELOVL3, MRAS, TFAP2A, ZFPM1, SRD5A2, SLC44A5, HRK, SHISA3, NKX2-2, HOXD12,
MID2, SIM1, SNED1, SYT12, HOXD9, GREM1, IGFBP4, ARHGEF26, PITX1, CLEC11A, HLCS, DGKZ, TNFRSF11A, STK39, SOX11, TXNL1, EVX2, GPR88, CHSY3, RASL10A, DLX1, TBX21, PRKAG2, TMEM132D, PLD5,
TNFRSF13C, CACNA2D3, PPP1R3D, GPRC5C, PALM3, FEZF2, HLX, SDK1, FZD10, ZNF467, CLDN3, PRICKLE1, B3GAT2, TFAP2C, HOXA13, TMCC3, WDR54, MEIS1, GLIS1, CA11, SPATA3, TRPC3, KIAA1549L, BHLHE23, EXTL1,
DLX6-AS1, DRD4, TCL1A, CDK14, ANKRD33, EXOC3L4, BCL11A, DOK6, NT5E, CATSPERZ, NEGR1, SCRT1, GRIK3, DLL4, TRIO, CLSTN2, NKX2-4, INHBB, RUFY4, CAMK4, ZNF703, GRWD1, SRSF4, B4GALNT2, MCC,
POU3F2, BARX1, ONECUT2, TBXA2R, OTP, EVA1C, CAVIN1, ABHD5, LHX8, FOXA1, ADGRL2

Study: PMID:22325148
